# GO0060708 spongiotrophoblast differentiation

Organism: Mus musculus
Source: miEAA, miRWalk GO mature

microRNAs (2):
mmu-mir-483, mmu-miR-483-5p
